F9 (Homo sapiens): relations recorded in curated interaction databases

F9 interacts with ACOT9 (IntAct/BioGRID) [PMID 28514442, 33961781]; APBB1 (BioGRID) [PMID 33961781]; DCP2 (IntAct/BioGRID) [PMID 28514442, 33961781]; DDX11L8 (IntAct/BioGRID) [PMID 28514442]; DPYSL4 (BioGRID) [PMID 33961781]; DSCC1 (IntAct/BioGRID) [PMID 28514442, 33961781]; EOGT (IntAct/BioGRID) [PMID 28514442, 33961781]; ERF (BioGRID) [PMID 33961781]; F2 (HPRD) [PMID 15039440]; F7 (HPRD) [PMID 2248955]; F8 (HPRD) [PMID 11278963]; FERMT2 (IntAct/BioGRID) [PMID 28514442, 33961781]; FIGNL1 (IntAct/BioGRID) [PMID 28514442]; GGCX (HPRD) [PMID 11133752]; HDAC3 (IntAct/BioGRID) [PMID 28514442, 33961781]; HELLS (IntAct/BioGRID) [PMID 28514442, 33961781]; HNF4A (BIND) [PMID 14988562]; HOXD13 (IntAct/BioGRID) [PMID 28514442, 33961781]; KIAA1671 (IntAct/BioGRID) [PMID 28514442]; LMLN (IntAct/BioGRID) [PMID 28514442, 33961781]; LRP1 (BioGRID/HPRD) [PMID 12522212]; LRP5 (IntAct/BioGRID) [PMID 28514442, 33961781]; MCM8 (IntAct/BioGRID) [PMID 28514442, 33961781]; MIB2 (IntAct/BioGRID) [PMID 28514442, 33961781]; MSTO1 (IntAct/BioGRID) [PMID 28514442, 33961781].
F9 interacts with OAF (IntAct/BioGRID) [PMID 28514442]; ONECUT1 (BIND) [PMID 14988562]; PIP4P2 (IntAct/BioGRID) [PMID 28514442, 33961781]; POGLUT1 (IntAct/BioGRID) [PMID 28514442, 33961781]; RBM14 (IntAct/BioGRID) [PMID 28514442, 33961781]; SENP1 (IntAct/BioGRID) [PMID 28514442, 33961781]; SERPINC1 (IntAct/DIP) [PMID 20080729]; SETD2 (IntAct/BioGRID) [PMID 28514442, 33961781]; SMG8 (IntAct/BioGRID) [PMID 28514442, 33961781]; STXBP5L (BioGRID) [PMID 25002582]; TOR3A (IntAct/BioGRID) [PMID 28514442, 33961781]; TRMT44 (IntAct/BioGRID) [PMID 28514442, 33961781]; TUBA1A (IntAct/BioGRID) [PMID 28514442]; TUBB3 (IntAct/BioGRID) [PMID 28514442]; UBR5 (IntAct/BioGRID) [PMID 28514442, 33961781]; YY1 (IntAct/BioGRID) [PMID 28514442, 33961781]; ZNF195 (BioGRID) [PMID 33961781]; ZNF644 (IntAct/BioGRID) [PMID 28514442]; ZNG1A (IntAct/BioGRID) [PMID 28514442, 33961781]; ZNHIT6 (IntAct/BioGRID) [PMID 28514442, 33961781].